Organism: Homo sapiens
Source: Harmonizome dataset HMDB Metabolites of Enzymes
Set type: metabolite
Association: protein-metabolite associations by manual literature curation
Measurement: association by literature curation

Genes (34):
- PNPLA4 (patatin like domain 4, phospholipase and triacylglycerol lipase)
- APOA1 (apolipoprotein A1)
- PNPLA3 (patatin like domain 3, 1-acylglycerol-3-phosphate O-acyltransferase)
- DGAT1 (diacylglycerol O-acyltransferase 1)
- LIPE (lipase E, hormone sensitive type)
- LPL (lipoprotein lipase)
- P4HB (prolyl 4-hydroxylase subunit beta)
- SLC27A1 (solute carrier family 27 member 1)
- MOGAT2 (monoacylglycerol O-acyltransferase 2)
- PNLIPRP2 (pancreatic lipase related protein 2 (gene/pseudogene))
- PNLIP (pancreatic lipase)
- APOA4 (apolipoprotein A4)
- APOA5 (apolipoprotein A5)
- CD36 (CD36 molecule (CD36 blood group))
- LIPG (lipase G, endothelial type)
- MGLL (monoglyceride lipase)
- CEL (carboxyl ester lipase)
- LIPA (lipase A, lysosomal acid type)
- CETP (cholesteryl ester transfer protein)
- MOGAT1 (monoacylglycerol O-acyltransferase 1)
- PLB1 (phospholipase B1)
- CPT2 (carnitine palmitoyltransferase 2)
- APOC3 (apolipoprotein C3)
- LIPF (lipase F, gastric type)
- PNLIPRP1 (pancreatic lipase related protein 1)
- LIPC (lipase C, hepatic type)
- CES1 (carboxylesterase 1)
- CPT1B (carnitine palmitoyltransferase 1B)
- MOGAT3 (monoacylglycerol O-acyltransferase 3)
- MTTP (microsomal triglyceride transfer protein)
- DGAT2 (diacylglycerol O-acyltransferase 2)
- CPT1A (carnitine palmitoyltransferase 1A)
- APOE (apolipoprotein E)
- APOB (apolipoprotein B)

Gene list: TG(18:1(11Z)/22:4(7Z,10Z,13Z,16Z)/22:2(13Z,16Z))
Link: http://www.hmdb.ca/metabolites/HMDB49524
